Organism: Mus musculus
Source: miEAA, GO Annotations indirect mature

microRNAs (62):
mmu-let-7a-5p, mmu-let-7b-5p, mmu-let-7c-5p, mmu-miR-1198-5p, mmu-miR-124-3p, mmu-miR-125b-5p, mmu-miR-129-5p, mmu-miR-132-3p, mmu-miR-149-5p, mmu-miR-155-5p, mmu-miR-15a-5p, mmu-miR-17-5p, mmu-miR-194-5p, mmu-miR-1a-3p, mmu-miR-200c-3p, mmu-miR-212-3p, mmu-miR-212-5p, mmu-miR-223-3p, mmu-miR-24-3p, mmu-miR-26a-5p, mmu-miR-298-5p, mmu-miR-29b-3p, mmu-miR-29c-3p, mmu-miR-3074-5p, mmu-miR-30e-5p,
mmu-miR-3102-5p, mmu-miR-323-5p, mmu-miR-329-3p, mmu-miR-340-5p, mmu-miR-342-3p, mmu-miR-343, mmu-miR-344d-3p, mmu-miR-344e-3p, mmu-miR-3470a, mmu-miR-3473c, mmu-miR-34a-5p, mmu-miR-34b-5p, mmu-miR-34c-5p, mmu-miR-362-3p, mmu-miR-362-5p, mmu-miR-370-3p, mmu-miR-377-3p, mmu-miR-383-5p, mmu-miR-384-3p, mmu-miR-3964, mmu-miR-410-3p, mmu-miR-425-5p, mmu-miR-449a-5p, mmu-miR-449b, mmu-miR-449c-5p,
mmu-miR-451a, mmu-miR-489-3p, mmu-miR-544-5p, mmu-miR-590-3p, mmu-miR-615-5p, mmu-miR-664-3p, mmu-miR-669e-5p, mmu-miR-692, mmu-miR-709, mmu-miR-717, mmu-miR-878-3p, mmu-miR-9-5p

microRNA set: positive regulation of TOR signaling (GO:0032008)
